Transcription factor: RXRB (retinoid X receptor beta)
Species: Homo sapiens
Database: ChEA3 tissue library, all tissues
Content: genes co-expressed with the factor in samples of this tissue

Co-expressed genes (300):
ANAPC2, TMEM259, MINK1, WDTC1, SBF1, GRK2, LENG8, PBX2, ATXN7L3, SUN2, SNRNP70, TLE5, FBRS, PPP1R12C, DNM2, CIC, UPF1, BAG6, PPP6R1, CTDSP1, GNAI2, MOGS, TAOK2, CRTC2, PPP1R9B,
TYK2, MLLT6, CLASRP, ISY1-RAB43, RAB5C, ZNF865, USF2, INPPL1, DENND4B, LRP10, ARHGEF2, GNB2, SDF4, DGKZ, MXD4, PRKACA, ATXN2L, RUSF1, PACS1, SEPTIN9, OGFR, REXO1, SCAF1, EHBP1L1, BTBD2,
CLCN7, EML3, RAB35, STAT6, CSNK1G2, SH3BP5L, PHC2, PKN1, ARHGEF1, DCAF15, NUCB1, APH1A, PRRC2A, CAPNS1, CSK, KDM5C, USP19, ACIN1, TFE3, ZMIZ2, ABHD17A, GAK, U2AF2, CTDNEP1, NELFB,
HNRNPUL2, INO80E, MAN2C1, SH2B1, GSK3A, ARAP1, SKIC2, FAM53B, TRAPPC14, SF1, LMF2, ABCA7, CAMTA2, PRKCSH, SZRD1, MAPK8IP3, TGFB1, KHNYN, ANXA11, LASP1, PNPLA6, AKT1, GRINA, CMTR1, ENGASE,
MLLT1, LRCH4, ARFGAP1, SRRM2, PLEKHM2, NADK, HDAC10, NOP53, KLF13, ERF, SLC39A7, RAB5B, MAPKAPK2, CCAR2, MYO9B, XAB2, NBEAL2, ZNF316, SBNO2, DPP7, RING1, SMG5, TPCN1, TAF1C, FLII,
CHPF2, HDAC7, GNB1, ZSWIM8, ARHGAP45, RALGDS, CHD3, RXRA, RPS6KA4, SH3BP1, ARHGEF18, INTS1, PITPNM1, GRK6, TNK2, NEURL4, PPP1R18, TCIRG1, RHOT2, ZER1, PTPN23, GANAB, TSC22D4, EFHD2, FLOT1,
MGAT1, LDB1, PTPA, ANKRD52, PRR12, FMNL1, HLA-A, MIB2, SART1, HNRNPUL1, SIN3B, SGSM2, MBD6, PXN, SH3GLB2, RGL2, WDR81, MEF2D, ARHGAP4, ARL8A, ZBTB22, CYTH1, CTDSP2, PPP6R2, ZYX,
CHMP4B, MED25, ACAP3, SLC38A10, STK40, TBC1D9B, CPSF7, TPD52L2, ATP13A1, KLF16, DNAJB2, SYMPK, ULK1, NDOR1, DNAJC5, EXOC7, FKBP8, KMT2B, DGCR2, ATN1, ANXA6, STRN4, VASP, NOP9, PCNX3,
RAPGEF1, HGS, SKI, GBF1, YPEL3, LEMD2, MGRN1, ZC3H7B, WASH2P, ZDHHC5, TLN1, SUPT5H, MAP3K11, HIRA, KAT2A, ARRB2, TEPSIN, CDC37, DGKQ, CENPB, STK11, CLPTM1, PARP10, RNF44, MED15,
TNFRSF14, SIPA1, PI4KA, CNOT3, KIAA2013, IQSEC1, HLA-B, UBTF, RAB1B, ARHGEF11, ARHGAP27, MGAT4B, ABTB1, WBP2, TRABD, ADD1, TATDN2, ACADVL, SUPT6H, TMEM127, CPSF1, PACSIN2, RARA, GAA, TMEM129,
MARK2, TGOLN2, ELF4, PRPF19, PLXNB2, NPEPL1, AKAP8L, ZDHHC8, GMIP, DCAF8, DVL3, PBXIP1, RNF166, TBC1D2B, GIT1, PIEZO1, SF3A2, KDM2A, XPO6, FLOT2, CABIN1, ADAM8, ATG9A, SMAP2, STAT5B,
NFE2L1, RASA3, BCL9L, PHRF1, GPSM3, FURIN, REPIN1, PFKL, HNRNPL, IMPDH1, MYH9, ZDHHC7, IKBKG, FOXO4, TMC6, MAN1B1, MTCH1, PLCG1, NLRP1, MSN, RIN3, ASXL1, NUMA1, SCYL1, PTK2B
